Gene set: RELB human tf ARCHS4 coexpression
Species: Homo sapiens
Database: Enrichr library ARCHS4 TFs Coexp
Set type: genes whose expression correlates most with the named gene across public RNA-seq samples
Resource: http://amp.pharm.mssm.edu/archs4

Genes (299):
SDF4, TYMP, DTX2, ITGAX, OGFR, GNAI2, ADGRE1, MAP3K11, EMP3, TFEB, TAP1, LSP1, VAV1, RASSF5, ADGRE5, HLA-B, PLEKHO1, RELA, WDR81, NPL, NRROS, TRIM25, RAB20, SPI1, LHFPL2,
IRF9, IRAK2, HELZ2, RUNX3, LILRB3, ARHGAP45, FBXW5, STAB1, LAMP1, GSDMD, MVP, LILRB1, PPP1R12C, MX2, CD86, FOLR2, EBI3, EHD1, SLAMF7, BCL3, GMIP, NCF2, RAPGEF1, RHOG, PTPN6,
STX11, NFATC1, FOSL2, ABCD1, PARP10, PPIF, CRTC2, CD14, SLC43A2, FCGRT, FLVCR2, RELT, CHMP4B, MMP19, GPR68, TICAM1, KCNQ1, CCR7, LYN, HCLS1, RNASE1, CD83, GRK6, TRAF1, LGMN,
LRRC25, HAPLN3, PIK3AP1, KDM6B, GAK, ZBTB7B, ICAM1, CMKLR1, PML, TMEM259, IL4R, RPS6KA1, PARP12, BATF2, PRKCD, VASP, METRNL, CYTH4, DOK3, PILRA, LPXN, SIGLEC9, HLA-E, UNC93B1, NFKB1,
KCNN4, TNFRSF1B, IL10RA, TRPM2, MOB3C, EMILIN2, NIPAL4, IL27, SECTM1, CH507-9B2.1, BAX, PTPN1, CD68, GBP2, CSF2RB, GRB2, MYD88, GPSM3, IL1RN, GPR84, MSC, SBNO2, CD53, TCIRG1, GRINA,
TNF, TNFAIP2, THEMIS2, PSAP, XAB2, PIK3R5, CAPG, PIM3, PLEKHO2, FUCA1, ZC3H12A, TWF2, PIK3CD, RAB35, LITAF, CCR5, PLEKHM2, STXBP2, SLC49A3, SLC31A2, TNIP1, IL15RA, NOD2, SLC2A6, NUCB1,
GRN, MYO1G, N4BP1, CORO7, EML3, REXO1, SPHK1, MGAT1, PNPLA6, SLC16A3, SLC15A3, AP5Z1, TLR2, CCRL2, TRAF3, MAN2B1, EGLN2, NFKBIE, EPOP, AMPD3, PLAUR, CREG1, ANAPC2, LILRB4, LAPTM5,
GRK2, ZNFX1, TNIP2, PFKFB3, CTSD, STK40, ARSA, PPP1R18, MAP2K3, FERMT3, TMEM127, CYBC1, XXBAC-BPG246D15.9, ELL, NCF1, CD163, HLA-DRB1, SH3BP1, HLX, DRAM1, TOM1, ADORA2A, SIGLEC1, FCER1G, PLK3,
ZNF316, TYK2, MOB3A, C1QC, GRAMD1A, RIN3, CXCL16, MYO9B, LCP2, TYROBP, CXCL3, BATF, RNF19B, CYTH1, CD274, PPM1M, IFI30, EHBP1L1, ARRB2, RHBDF2, IRF1, SNX8, SHKBP1, ARHGAP4, STAT5A,
SOCS3, C1QA, ZYX, NCF1C, IFNGR2, CTSL, FURIN, IER3, FBRS, ARAP1, GPR132, HLA-A, LGALS9, RAB7B, OSCAR, SEMA4A, C3AR1, CCR1, HCK, RNPEPL1, TGFB1, FCGR2B, ARID5A, DPP7, LRCH4,
SIRPA, TAP2, EFHD2, CD4, NINJ1, IL4I1, TFE3, ARHGDIA, CSK, RAB5C, AP5B1, CEBPB, IFIH1, TNFRSF4, RFTN1, C5AR1, LRP10, ARHGAP30, ANXA11, SAMSN1, DUSP5, FTH1, CTSZ, CD40, SQOR,
USF2, ADAM8, UBALD2, FTL, CYBA, PPP1R9B, ISG20, LILRB2, IRF5, PPP6R1, FMNL1, SOD2, CLCN7, SOCS1, IRF7, WAS, IKBKG, STAT6, SRC, MAPKAPK2, ITGB2, ARHGEF2, TNFRSF14, MMP9
